Organism: Homo sapiens
Source: Gene Ontology annotations
Aspect: molecular function
Evidence codes: IBA biological aspect of ancestor; IEA electronic annotation; ISS sequence or structural similarity; TAS traceable author statement

Genes annotated directly (2):
- GDI1: enables, IEA; ISS; IBA
- GDI2: enables, TAS PMID:7543319; IEA; IBA

GO term: Rab GDP-dissociation inhibitor activity
Prevents the dissociation of GDP from the small GTPase Rab, thereby preventing GTP from binding.
Identifier: GO:0005093
Parent terms: is a GDP-dissociation inhibitor activity
